ZNF655 (zinc finger protein 655)
Homo sapiens, ChEA3 tissue library, fibroblast

Content: genes co-expressed with the factor in samples of this tissue

Co-expressed genes (300):
AC087499.9, RP11-493G17.4, PLAC1, ASNSP4, ATP8B3, RP5-849H19.2, CEP164P1, UBE2Q2P4Y, UBE2Q2P5Y, SH3YL1, ZNF300, HSPE1P16, RP11-403N16.5, LLPHP1, TAS2R43, SECISBP2, NFRKB, SCAPER, MTND5P6, DGKH, RP5-1041C10.3, RP4-566D2.1, RP11-673D15.8, NOP56P2, AC005480.1,
AC073410.1, FNTA, GHR, TXNP6, RP11-649E7.8, POLR2J3, TPM3P9, EEF1A1P41, RP11-504P24.3, AC007790.4, HMGN3P1, SFT2D2, LRRC34, ODF2L, LCORL, NBPF9, VMP1, CFLAR, CLN5, WHAMMP3, NUP58, SYNRG, SLC10A1, GK5, AC159540.14,
ZNF7, RP11-24B13.2, SULT1B1, N4BP2L2, MORC4, CYSLTR1, CEP295NL, ADAMTSL3, TMEM212, RP11-290L7.3, JAK2, NOPCHAP1, MBD5, FAM241A, ZNHIT6, WDPCP, NEDD4, GPSM2, CYB5R5, CERKL, EFHC1, CHD2, USP32, ASTN2, TMEM45A,
CFAP54, ATP5PBP1, HNRNPA1P49, CNKSR3, CDHR3, SLC36A1, BLOC1S6, FRK, GEMIN8, RP11-211A18.2, TIGD1, CDC42EP3P1, KPNA5, PARP15, ORC4, TRA2B, RP11-359M6.2, PRDM4, RNF115, ASB3, B4GALNT2, KIAA1328, FAM228B, YOD1, FSIP2,
MIPOL1, RPS4XP23, ZNF37BP, NFAT5, NBPF1, C15orf40, DST, POP1, ENKUR, SENP1, RSRP1, CYCSP11, NOP56P3, FTO, KCNJ14, KCNB1, ZNF224, TRIM52, GUSBP3, ZNF264, BMS1P1, IRF5, TBC1D8B, CLOCK, ATP9B,
AL136097.1, AK3P5, HERC2P9, RP11-153M7.3, PDE12, MED17, C4orf36, ACOT11, TMEM182, PCDHA4, CCDC125, METTL21A, AC073072.1, TRPC6, RP11-644F5.10, OTUD3, ETF1P2, RP11-635N19.2, KLRD1, SLC2A3P4, RP11-686D22.7, ZNF587, WTIP, INTU, AGO3,
GPATCH2L, CFAP69, SHPRH, INPP5B, EPC1, KYNU, RP11-397P13.6, CYP3A5, DIP2C-AS1, CLK1, NKTR, TLE4, SMAD2, SLC25A39P1, ZNF789, DNM1P51, NAIP, NOTCH2NLA, CEP95, ZNF529, SMG1P1, RP11-193I22.2, ZNF562, PPIP5K2, REL,
RP11-526K21.2, RP11-587P21.1, RP11-384B12.2, RP11-567G24.1, ERV3-1, LRIG2, OR7E100P, ZKSCAN8, RP3-481F12.1, RP11-221H10.1, ORC6, AL023806.1, BNIP3P8, MTCO1P29, CPLANE1, RBM39, PGM5P2, RP11-395M19.1, ZCCHC8, SPDYE16, ZBTB37, RP13-198D9.4, FEZ2, RP11-307A17.2, RP11-291O7.1,
ZNF639, RP11-278C7.2, ABCA17P, SLFN12L, UGCG, MED13L, CASP8AP2, GVQW1, WDFY2, OR5E1P, HERC2P5, ZNF160, NFKBIZ, RP11-39E3.4, RP11-437B10.1, HERC2P8, AC108059.2, COX17P1, AP000769.1, SMG1, SRSF11, OPHN1, MYLK3, SMYD2, TRUB2,
BTBD7, PCNX4, SLMAP, RB1CC1, RP3-403A15.5, LRRC57, ARID2, RBM7, ABI2, ARID1B, PDE1C, TFAP2A, PALS1, RP11-74D7.1, BAZ2B, IRGQ, TBX3, OGA, L2HGDH, AC073657.1, FOXJ3, CRIPTOP6, FRYL, RPAP2, TANC2,
RSRC2, MTND5P24, AC243945.1, FNBP4, GYG2P1, RYKP1, ZNF665, AC009060.1, ATP10B, RP11-51L5.2, ZNF280D, LPP, ZBED6, HAPSTR1, CSTF1, ZC3H11D, RC3H2, TYW5, MYEF2, YAF2, NF1, SLC22A9, SMG1P7, IKZF3, ARGFXP2,
SAMD11P1, IKZF2, MED9, AP001052.1, MDM4, TTC14, AC004813.1, ZNF189, SCAND2P, SOCS5, ERCC6, ATAD2B, TAS2R30, USP34, MYO1H, ZNF471, EPM2AIP1, RC3H1, BRD7P4, RP11-7F18.1, ZNF621, CLEC7A, MKLN1, ZNF382, EID3
